# negative regulation of mature B cell apoptotic process

Organism: Rattus norvegicus
Source: Gene Ontology annotations
Aspect: biological process
Evidence codes: IEA electronic annotation; ISO sequence orthology; ISS sequence or structural similarity

Any process that stops, prevents, or reduces the frequency, rate, or extent of mature B cell apoptotic process.

Genes annotated directly (5):
- Ada (adenosine deaminase): acts upstream of or within, ISO
- Bcl10 (BCL10, immune signaling adaptor): involved in, ISS; IEA; ISO
- Cd44 (CD44 molecule): involved in, ISO
- Cd74 (CD74 molecule): involved in, ISS; ISO
- Mif (macrophage migration inhibitory factor): involved in, ISO

Identifier: GO:0002906
Synonyms: down regulation of mature B cell apoptosis; down-regulation of mature B cell apoptosis; downregulation of mature B cell apoptosis
Parent terms: is a negative regulation of B cell apoptotic process; is a regulation of mature B cell apoptotic process
Regulates: negatively regulates mature B cell apoptotic process
